RNA import into mitochondrion
Sus scrofa, Gene Ontology annotations

The process in which a rRNA, ribosomal ribonucleic acid, is transported from the cytosol into the mitochondrial matrix.

Identifier: GO:0035927
Parent terms: is a RNA transport; is a transmembrane transport
Child terms with annotated genes: tRNA import into mitochondrion (2); rRNA import into mitochondrion (2)
Aspect: biological process
Evidence codes: IEA electronic annotation

Genes annotated directly (1):
- PNPT1 (polyribonucleotide nucleotidyltransferase 1): involved in, IEA

Further genes annotated to more specific terms (3):
MRPL18, TOMM20, TOMM20L
